# CGGAGGA

Organism: Mus musculus
Source: miEAA, miRBase Seed family mature

microRNAs (1):
- mmu-miR-3569-5p
